Organism: Homo sapiens
Source: Rat Genome Database disease ontology annotations
Evidence codes: IAGP association of genotype and phenotype

Genes annotated directly (1):
- NUDT2 (nudix hydrolase 2): IAGP from OMIM; IAGP from ClinVar PMID:25741868

Disease: INTELLECTUAL DEVELOPMENTAL DISORDER WITH OR WITHOUT PERIPHERAL NEUROPATHY
This disease is an autosomal recessive neurologic disorder characterized by global developmental delay with mildly impaired intellectual development apparent from infancy or early childhood. Affected individuals have hypotonia and delayed walking with an unsteady gait and frequent falls.
Identifier: DOID:9000579
Synonyms: IDDPN
Parent terms: is a intellectual disability; is a peripheral nervous system disease
